Organism: Macaca mulatta
Source: Gene Ontology annotations
Aspect: biological process
Evidence codes: IBA biological aspect of ancestor; IEA electronic annotation

Genes annotated directly (3):
- SLC5A7 (solute carrier family 5 member 7): involved in, IBA; IEA
- SLC44A4 (solute carrier family 44 member 4): involved in, IEA
- CHAT (choline O-acetyltransferase): involved in, IBA

GO term: acetylcholine biosynthetic process
The chemical reactions and pathways resulting in the formation of acetylcholine, the acetic acid ester of the organic base choline.
Identifier: GO:0008292
Synonyms: acetylcholine anabolism; acetylcholine biosynthesis; acetylcholine formation; acetylcholine synthesis
Parent terms: is a acetylcholine metabolic process; is a biosynthetic process
